# KYSE-410

Organism: Homo sapiens
Source: Harmonizome dataset COSMIC Cell Line Gene Mutation Profiles
Set type: cell line
Association: gene-cell line associations by mutation of gene in cell line
Measurement: gene mutation by data aggregation

disease: carcinoma, squamous cell (Cell Line Ontology, CLO_0007133)

Genes (1128):
ZBTB49, ARHGAP5, HLA-C, ZNF30, MEGF11, HHAT, SETD2, ADAMTSL3, ITGB4, MASP1, OXR1, GRIP1, ATP1A2, SRSF6, CTTNBP2, CD6, GCN1, SLC9B1, JADE3, PTGER4, KLHDC8A, SLC5A10, FBXL12, RYR1, TLK2,
CDK11A, BLK, CCNB3, BUB1B, OR10H1, KIR2DL1, ADAM7, RYR2, SLC47A1, MAN1A2, RP1, KCNN1, LIPT1, COLEC11, ANO3, AK4, ANTXR1, SPATA6L, ADAMTS9, RTKN2, KRAS, RBM12B, OR2B6, FRS3, MPEG1,
USP16, SATL1, GRIN3A, EIF5B, PRICKLE1, FAM184A, NOP2, TMEM150A, STK36, ZNF790, GPR158, PRUNE2, DIAPH3, HOXA9, FBXL19, CWC22, PDZD2, ZFP36, GSTM4, PREPL, SEC24B, GRM8, FBXO2, IGSF9, TMEM132C,
CTSE, CHRNA2, ZNF280A, OLR1, CHGB, VWA3B, DYRK3, VPS13D, COL10A1, CEP250, ACAA2, PSEN2, ANKLE2, FNTA, XRCC6, PPFIBP2, OSBPL11, MYCBP2, EYS, NRXN1, SLC13A3, MAGEE1, CENPM, PLXNA1, RASGRP1,
COL25A1, MLH3, DNAH3, ADCY3, DSE, MUC12, MRPL37, CFTR, NUP62, NDN, PCMTD1, IBSP, ATR, MACF1, EPHB2, ACTN2, TEX2, TRAF5, POLD1, ANKRD7, FBXL7, TENM4, IL7R, OR4D1, ACSM5,
EXTL3, CHD1L, VAMP4, MYO16, OR14K1, MTHFD1, MUC5AC, PLEKHG2, AKAP12, RPS23, ECE1, EHMT1, NME8, TRMT61A, YBX1, DCBLD1, OR51G1, KPRP, SRGAP2, LILRA6, ZBED4, UBR5, ABCB11, BBS1, TEX10,
MIX23, OR7C2, CDH8, ZNF737, ADAMTS14, WDR87, ERN1, ALDH16A1, AQP7, ANK3, MIA2, PDSS2, PRKG1, PARVB, KCNC3, MYO5A, STK17A, TARS1, YLPM1, ACSM2A, TAAR8, LRFN4, TECR, RAD23A, SCN8A,
TP53, FSHR, RASAL1, CALHM5, FSIP1, LATS1, FAM120A, GREB1L, TRIM24, UGT2B28, FCGR1A, RGN, ITPRIPL1, GLP1R, TRIO, PRIM2, HSPG2, PGAP1, CGNL1, ANK2, PRKD1, AOX1, ALOX12B, FGL1, GTF3C6,
ATM, USF3, BSG, POLE, EP400, A2ML1, NRAP, PDZRN4, EPN1, PCNX1, AP4E1, KIR3DX1, FOXN4, RETSAT, TMPRSS11A, FRAS1, LAMA2, SLC26A11, OR4K1, PDK2, PKD1L1, ASAP3, HCN3, ATG9B, RFC1,
LARP1, COL21A1, ZNF571, TTN, ASH1L, DEFB115, VWCE, DNAH17, KALRN, SLC25A52, LCT, NOBOX, ANKRD50, PRR14, MYO5B, XIRP2, MYO1E, FBXO17, ARHGAP21, TJP1, PPP1R16A, MYO1A, ZNF710, ARHGAP32, THRB,
FAM234B, ZNF816, SOWAHC, MGAM, CSF1R, TNS1, NUMB, AP5M1, KIAA1614, UNC5A, ABCA12, PARP11, SVEP1, TRIOBP, FAM161A, CD109, GLI3, KCTD20, IFT172, WSCD2, MEPCE, FAT3, SORL1, NCAM2, OR13D1,
FRMPD1, OSBPL9, PPFIA3, KCNK6, KIF21B, ADAM15, SFMBT2, EPHB6, GNAS, NOC3L, MIA3, KDM4B, SEMA6B, ISLR, FFAR4, HEATR1, LY9, PREX2, CCDC146, ANKRD11, MAP1B, MRGPRX1, CYP26A1, OR56B4, MUC4,
NMNAT2, LIX1L, HTR1B, SPTA1, ZKSCAN4, PKNOX2, COL28A1, MAPK12, PLD4, MAST1, AMDHD2, OTOF, GPRC6A, KLHL32, EIF4E3, PIEZO2, PRMT8, CPVL, CCT8L2, ABCC12, F5, OR6C70, CHRNB3, SLC35G5, PSG1,
NDE1, CNIH4, UBXN2A, TSR1, CDK11B, PLEKHH1, CDK15, IFT27, HSPB9, SLCO5A1, NEIL1, ENPP2, PTPRT, CEP295, MEP1B, DIAPH2, CYP3A5, ZFPM1, MSGN1, GINS3, MITF, EEA1, ADGRE3, HRH4, ADCY9,
DNAI4, SYNGAP1, DSTN, FMN2, AGBL4, PLIN1, OBSL1, ACO1, CECR2, CHRM2, HFM1, ANKS1A, ANKRD30A, ANAPC1, ABCA13, SULT1C2, TENT5A, IL2RA, GPATCH8, PYGO1, TATDN2, BCL11A, OR4C6, ZNF521, MCF2L2,
SELENON, CHIC1, SOCS3, USP6, SKOR2, MAS1, URB2, MYLK2, UGT3A2, ATP9B, TMOD4, CREBZF, TMEM234, SNX14, SMPDL3B, PRR23C, TADA3, COL5A1, LRGUK, SMYD3, SRGAP3, WWC2, MTTP, AHNAK2, ZNF230,
TMF1, SCN9A, CLIC5, CELSR1, TINAG, TM4SF20, DDX21, CLNK, OPRM1, LNPEP, OR2M2, WIF1, SAC3D1, NR6A1, GABRB2, IGFN1, SLCO1C1, CALHM4, DNAH9, MRGPRE, HYDIN, AHCYL1, ABI3BP, LRRK1, PLEKHG4B,
KCNK9, PSD2, ZNF541, DYNC2H1, FLG, KCNJ12, TARS2, CDH13, L3MBTL3, RAD18, DZIP1L, COL5A3, FGF21, SHISAL1, NBAS, CP, RSBN1L, DGKQ, OR1J2, FH, ISM2, APOB, RREB1, FNBP1, TRANK1,
CACNA1H, CYLC2, KCNJ6, ZNF177, ZNF142, GAL3ST4, DISP3, CLPTM1L, DDX20, BCAP29, ME2, KRTAP11-1, ARAP2, CRACD, ANKRD30B, PRPF31, ACCSL, IRX4, NUP155, DNAH14, GOT1, EMILIN1, SERINC4, BRD3, RPL31,
HIVEP3, CYP3A43, ZMYM6, ZNF429, TSC22D4, PMVK, OR6N1, NSUN5P2, SLC6A12, SNX19, NXN, ATP5F1A, CEP164, ZMYM4, IKBIP, SELPLG, KRT40, ABCC10, ARID4A, TRIM68, APC, NKX3-2, HLA-DQA1, CAPN3, GHDC,
ZDHHC15, KANK2, ZNF208, KRT18, GPAM, TSSK3, FBXO24, ATP10B, CDH4, ZNF808, QARS, SLC26A4, EEF1A1, ZNF318, VARS1, TBX4, SAGE1, SORBS2, PDE5A, FASTKD3, KCNT2, NACA, VPS13C, FKBP9, STRADA,
PADI1, PSMA4, SLC8A3, GALNT14, PRRX2, OR2B2, MUC16, GHSR, SCARF1, ACSS1, MRAP2, UBE4B, FCRL3, COL3A1, MAGEC2, PCDH15, LRRTM3, RHOU, PTGS2, EGFLAM, REV3L, ABCA9, FAM86B1, ACTL7A, NEB,
FARP1, POLR1A, CAPN8, EBI3, DTNBP1, ATP1A4, ADCY2, TENM1, CACNA2D2, THSD1, VWA8, ORC2, ZNF384, ECSIT, CHST1, DDR2, GSDMC, POTEG, WNK1, ZSCAN1, ALCAM, LIN7C, NFASC, PRADC1, ADAM33,
MUC21, DNAH1, MASP2, IL27RA, TMEM130, WHAMM, PXDNL, DLG5, ZNF862, UCKL1, TOX2, NADSYN1, MAPK10, RANBP1, MYRIP, LHX5, WDR64, OR2A4, VCPKMT, ACACA, KMT2C, LUM, PLEC, ANKLE1, MAGEC3,
NINL, NSMCE2, ALDH18A1, ANKRD36, STOML1, RPN2, MC4R, ANO4, CLDN18, TDG, BTN3A1, ATXN7, ZSCAN5A, NRN1, RELN, CTNNA3, MDM4, SAMD9L, TSLIG3A, RUFY1, ATG2A, ZDBF2, NOC2L, HCLS1, GRIA2,
DMP1, DDX3X, KCTD11, WDR72, TRAK1, AFG2B, COL7A1, RPLP0, NYNRIN, ZNF417, BATF3, B3GAT3, PPP1R26, TXN2, INPP1, MRGPRF, PCLO, CAPN11, SLC7A2, FGF10, VCAN, SVIL, BNIPL, NPAT, HSP90AA1,
CSGALNACT1, CAPN9, EEIG1, MYH1, ZRANB3, SH2D1A, SCNN1G, DTHD1, ABCB5, LAMP2, IGSF3, CXXC1, MTRR, NMRAL1, TBX2, TNKS, ZNF583, SLC2A1, YEATS2, CFHR5, CLEC2L, CYB5R3, DHX38, ADGRB2, SYNE2,
ACACB, OSBP2, PCDHA12, NID2, KANSL2, NDUFB5, MUSK, ST3GAL4, BAZ1B, CDH5, TSPAN12, PRRT3, NLRP13, FAM47B, TAF1L, WWOX, ZSCAN21, SLC16A10, RUFY2, TRPA1, SYT2, CD300LG, KLF5, ADAMTS7, EXTL1,
SNED1, CCSER2, PLCB1, APOBEC3F, CUL9, HLA-DQA2, MAPK15, WNK4, MNS1, MMS22L, GNB1L, TNR, EFHC1, FSCN3, BPI, ACOXL, MPP3, CDC23, FREM1, GRM7, CREB5, CEP120, MCOLN1, TLR9, RPAP1,
DVL1, MUC17, CSMD3, SYNPO2, SUPT6H, MAG, MYO18B, PCDHA6, DCDC1, RFX1, SIX2, GGT2P, ZNF17, TNRC6A, TNRC18, CCDC87, HPSE2, OGG1, EGR2, CATSPER4, ZDHHC6, NSD3, POFUT2, SEMA4D, FPR2,
ZNF487, RRAGD, ACAN, CHD4, COL5A2, TMEM200C, NCKAP1L, NCAN, MRPS18C, SENP5, CLTCL1, ASPHD2, GALNT4, CALCA, PKHD1, CHRNB4, APBB1IP, SLC24A2, FNDC9, BBX, AEBP1, RETREG3, DDX41, SON, GNAO1,
FAT4, ZNF782, POU3F3, CDH20, TET2, CAPZA2, NEXMIF, CCDC106, NTN4, AGXT2, ANKRD6, ZNF764, SIX3, ZNF99, TYW1, TMEM67, TRAF6, SLC22A12, AADACL2, HS6ST1, SEZ6L, KIF17, KIF5C, CYB5R4, TMC5,
CAPS2, KCNG1, CRB2, OR11G2, KIAA1217, MTOR, CSMD1, THAP12, CACNA2D4, JARID2, GABBR1, LMTK2, PVR, LRRIQ1, SNX7, C2, SRCAP, ZNF831, KIF21A, MIP, IFNA21, IFT88, VWA5B2, GPR155, SPMIP8,
ADGRL2, HSPB8, RHOXF1, HRH3, RNASEL, PSMD1, CNTN1, SMARCC1, CYP2A7P1, ZNF792, EPS15L1, CRNKL1, KIR3DL2, ZEB2, LRRC15, PAPLN, KIF24, PLEKHG7, EDC4, ITGAL, TRRAP, PLTP, ZC3H3, TTLL4, NBR1,
MYOM2, DENND2A, POLR2E, NPRL2, TPM2, ZIM2, BCL2A1, EPB41L4A, RACK1, ERCC2, ACOT4, MYH13, EFR3A, OR8H2, TEKTL1, SYCP2, EPG5, ESPL1, MMP26, RTP1, PDE1C, DNAH6, MYH4, CNGA3, ARFGEF1,
PFKFB4, WDR62, CTSH, SLC7A9, FAM227A, IFRD1, NNT, COPS2, ZNF285, MOCS3, RYR3, MED23, PCDH18, PAG1, NPY, ZFP30, GTPBP8, TSEN2, PIGS, CDH7, NRDC, ATXN7L3, MME, NFATC3, SMG1,
SPAM1, VNN2, TXNDC16, NELL1, DNAJA2, CHRNG, VPS16, DOCK6, LELP1, TRPM4, OR1L4, SMC2, MYOM3, RANBP10, PPP1CA, OR1L6, CAMK1G, LRRC40, RALGPS2, DACT2, GP1BA, MBOAT2, KIAA1671, ATP4A, GABRR2,
DDX47, FBN2, TMEM72, MAGI2, PIPOX, OR13C9, STAB2, USH2A, MROH7, SIGLEC11, ENPEP, ZNF692, NECAB1, PAPPA2, OR4N2, CDC7, XRN2, RABGAP1, ADGRG6, PDHA2, CEP97, SERPINA12, LRP1B, GALNT8, FLRT3,
TBC1D30, FAM90A20, DUS2, MRPL42, DDX23, NEK8, DCP1B, CELA2B, IL33R, FPGS, LTBP1, COL6A3, MIOX, LRRIQ3, DHX30, SMARCA4, ROS1, RPS5, MYBL2, NCAPG2, NPY2R, DDX4, CPEB1, TBX22, ADORA2A,
IBA57, C2CD2, ZNF750, KIRREL2, SLC6A15, ZNF12, PLCB2, MYO9A, ITGAD, CCNF, ZNF69, CDT1, NEK11, RSU1, ACY1, ZNF835, ADAM18, SLC3A1, STAT1, MESP1, KIAA1755, KAT14, NXF1, RNF17, ZSCAN5B,
ALX4, ZNF132, INPP4A, TDRD9, NRXN3, ALDH1B1, NLRP14, BST1, KCNV2, OR4A47, ASIC3, RAB3A, ZNF461, DUOX2, AZIN1, ADAMTS4, RGS22, GGT1, ZNF493, A4GNT, SLIT3, CCRL2, FCGR1BP, RAB3GAP2, MYT1L,
ZBTB8B, IGDCC4, HOXB1, TRIM49, POLR3A, VSTM2A, OLA1, SLC4A8, LILRA3, CGB2, SOAT1, P2RY12, CRYGN, CFAP44, PPL, LRRK2, GCOM1, TXNRD3, TENT4B, XYLT2, METTL15, DLAT, HECTD1, ZNF267, ANKRD18A,
MYO3A, ZC2HC1C, ADAMTS12, PEG3, ALPK1, RARS1, RGPD4, KIR3DL1, HSPA6, BCR, ADGRV1, ABL1, PCDHA1, CPZ, RNF217, PLXNA4, ADARB1, ILK, RAB2A, HOOK2, CDCP1, NR1D2, NOTCH4, KIR2DS4, BCLAF1,
IFIT1B, IL2RB, MTDH, CHCHD7, XKR9, GREM2, KRT12, TMEM63B, NSUN5, CAD, ABCA8, PXDN, SNX25, RPL23, ABCC2, DRC2, UPK1B, ADRB1, PRKDC, PKHD1L1, MFSD6L, TGFBR3, SPRED2, HPS6, KIAA1549,
DSC3, MUC5B, TOP1, CR1, PLCD4, SPHKAP, NAA25, IL34, ABCB10, AK9, CCDC61, COL2A1, CTNNBL1, NAV2, ZNF717, DIDO1, NTNG1, EIF2AK1, RNF145, NALF1, DST, ENG, SLC15A2, CLDN15, HNRNPAB,
FAM186A, SPTLC3, PNPLA7
